ASB11 (Homo sapiens): relations recorded in MSigDB transcription factor motif sets

ASB11 has its expression controlled by MEF2A; PAX4; PITX2; POU3F2; SREBF1.